Organism: Caenorhabditis elegans
Source: Alliance of Genome Resources disease annotations
Evidence codes: IEA electronic annotation

Associated genes (1):
- eps-8 (SAM domain-containing protein;SH3 domain-containing protein): implicated via orthology, IEA based on EPS8L2 (Hsa)

Disease: autosomal recessive nonsyndromic deafness 106
An autosomal recessive nonsyndromic deafness that has material basis in homozygous mutation in the EPS8L2 gene on chromosome 11p15.
Identifier: DOID:0080261
Synonyms: autosomal recessive deafness 106; DFNB106; EPS8L2-related condition; EPS8L2-related disorders; hearing loss, autosomal recessive 106
Parent terms: is a autosomal recessive nonsyndromic deafness
